# absent ductus venosus

Organism: Mus musculus
Source: Mouse Genome Informatics, Mammalian Phenotype annotations of single-gene genotypes

absence of the embryonic connection between the portal vein and inferior vena cava formed by the left umbilical vein that allows oxygenated blood to bypass the developing liver during the time when this connection is normally open; this normally closes during development to adulthood

Genes whose perturbation gives this phenotype (1):
- Crim1 (cysteine rich transmembrane BMP regulator 1): Crim1<em1(IMPC)Wtsi>/Crim1<em1(IMPC)Wtsi>

Identifier: MP:0013880
Synonyms: absence of ductus venosus
Parent terms: is a abnormal ductus venosus morphology
